SUOX
Homo sapiens, miEAA, NPInter mature

microRNAs (4):
- hsa-miR-138-2-3p
- hsa-miR-296-3p
- hsa-miR-6835-3p
- hsa-miR-670-5p
